Enterobacteria phage SP: curated Gene Ontology annotations
Source: UniProt-GOA
Evidence codes: ISS sequence or structural similarity

5'-3' RNA polymerase activity (molecular function, GO:0034062)
- P09675 (RNA-directed RNA polymerase subunit beta): enables, ISS
